FEZF2 (FEZ family zinc finger 2)
Homo sapiens, ChEA3 tissue library, liver

Content: genes co-expressed with the factor in samples of this tissue

Co-expressed genes (299):
STUM, ZFHX3, FOXB2, NOVA2, SKOR2, POU3F2, POU3F3, SP8, HMGB3, TAS2R41, ZIC5, RP11-424I3.1, RPL18AP14, TSPAN7, KRT19P4, ANKRD30BL, RP11-703P11.1, HS3ST4, CR848007.5, CPEB2, NPAS3, OR13C4, RP3-377O6.2, OR13C1P, GSG1L,
RP4-808O4.2, NPM1P11, TUBBP10, FOXF2, NMNAT1P1, RNFT1P2, HIGD1AP6, CXXC4, REPS2, ELOA3DP, ERVW-1, CTD-2265D6.2, NCAM2, HOXC12, BRWD1P2, ADRA1A, NKX2-3, RASGEF1C, RP11-312P21.2, CH17-472G23.4, AC104772.1, RP11-511B23.4, TSHR, RP11-427P5.2, TRAJ58,
RP11-459O16.7, RP4-631H13.5, RP11-404G16.2, AC006994.1, AC006499.1, HNRNPA1P29, ANKRD20A7P, RTTN, GPM6BP1, GPM6BP2, RP11-118B18.3, CUL3, LPA, MEX3D, GXYLT1P5, MTND4P19, AC006499.4, MRPL57P6, PSD3, RPL7AP15, AL133247.3, RP3-419C19.2, RP1-92C4.1, CTD-2553L13.7, OR13C3,
OR13C9, PIK3C2G, AC009541.1, FNIP2, RP11-407P18.1, SOX5, CHCHD2P5, AC104651.3, TYRO3P, TPI1P3, RP11-496B10.1, RP11-272L13.2, TENM2, RP11-275N1.3, RP11-959F10.6, THAP12P7, EFCAB3, RP11-268G12.2, GCNT1P3, RP11-299A16.1, VTA1P2, RP11-214O14.1, PALM2AKAP2, THUMPD3P1, AR,
KLF15, SNRPCP15, SLCO1B7, GAPDHP16, RP11-420B22.2, PPP1R14BP5, PDE4DIP, KCNT2, POLR2CP1, YBX1P3, CCNB1IP1P1, RPSAP72, SERBP1P6, NDUFA8P1, MTCYBP23, RP1-209B9.2, CR769776.3, PKP4P1, PIK3R1, ARL2BPP8, RP1-145M24.1, NFIA, ONECUT2, KRT17P8, IGSF5,
AKR1C5P, RPL17P25, ITPR2, RPL12P36, CTD-2197M16.1, ST8SIA3, RP11-702L6.1, NPHP3-ACAD11, SNX18P5, PTPN2P2, MAP1LC3BP1, AC002127.2, PPP1R11P2, CTD-3116E22.6, RP11-472F19.1, LLNLF-18A12.1, LDLRAD4, SF3A3P1, NRBF2P5, B4GALNT2, SPATA31G1, RP11-176H8.1, QRSL1P1, COX6B1P4, RP11-183E9.2,
RP11-297K7.1, SIK3, TPRG1, AC096949.1, RP11-317M22.1, ARHGEF26, RP1-95L4.2, NR3C2, FNDC9, RP11-925D8.1, EXOC3, RP11-673D15.9, POU5F1P5, FRRS1, SLED1, OR10AC1, RP11-403E24.1, NEK10, HMGB3P9, FOXO1, INVS, AC022819.1, ATP8A2P2, RP11-925D8.3, MEGF11,
LRRTM3, ACNATP, RNF152, TIGD1, FABP5P15, PHLDB2, RP11-470B22.1, CHRM5, PURA, ZNF780A, KIAA0825, ATXN1, RAF1P1, UNC80, RP11-17E4.1, RP11-484L7.2, APBA1, CAPS2, NBEAL1, C11orf42, DUTP1, TMCC1P1, DNAJC19P1, ZBTB20, CTD-2266L18.1,
RP4-655L22.5, RALGAPA2, TRPM7, RP11-397K18.1, RYKP1, RP11-373N22.4, TRAJ24, ZNF471, HMCN1, HSPE1P11, SRD5A1, NIP7P3, HMGB3P21, MESTP1, BNIP3P42, CTC-287O8.1, REDIC1, AC003989.4, RP11-439E19.6, RPS4XP18, DISP2, SHOC1, LPAL2, MYCBP2, OR5AN1,
DPYD, NKAIN3, RP11-445P17.6, HECW2, RP11-289A15.1, VPS13D, RP11-666F17.2, CUX2, RP11-809N8.6, PDZD8, AC004022.8, RP11-557J10.3, SLC22A25, FYTTD1P1, TAS2R3, BIRC6, RP11-815J4.6, KLF12, NTN3, CICP3, AP000350.6, ZBTB16, LAP3P1, HRNR, PGAP1,
SYNE1, RP1-76C18.1, ERVFRD-1, RP11-647O20.1, CLDN20, CFAP57, CTD-2024I7.1, NANOGP4, ATP1B1P1, ESPNP, AC006499.3, OR4F16, OR4F29, KATNBL1P5, RMND5A, RP4-682C21.2, PRELID1P3, SPATA1, ZNF460, FAM186B, UBR3, IL1RAP, RAD54L2, RP11-72I18.1, SNRPGP4,
RP11-1394O16.1, PPP1R11P1, MON2, SLC1A2, PLCG2, FAM185BP, AKR1C8, ALG11, CYP4F11, GANC, RP1-85D24.4, SETP6, RP11-631M21.7, PGBD2, ACACB, NBPF12, RP11-767N6.2, ZNF407, FAM151B, SLC2A3P1, EGR3, F8, COL25A1, SORL1
